BMF (Homo sapiens): relations recorded in MSigDB transcription factor motif sets

BMF has its expression controlled by ATF4; BPTF; CEBPB; FOXA1; FOXO1; FOXO4; GABPA; GABPB2; GTF2A1; GTF2A2; HNF4A; IRF1; MAF; MAZ; NF1; PAX4; POU3F1; RELA; REPIN1; RUNX1; SMAD1; SOX9; TCF3; TFCP2; TP53.
BMF has its expression controlled by VDR; ZEB1.